Organism: Macaca mulatta
Source: Gene Ontology annotations
Aspect: molecular function
Evidence codes: IEA electronic annotation

Genes annotated directly (1):
- PLAA: enables, IEA

GO term: phospholipase A2 activator activity
Binds to and increases the activity of the enzyme phospholipase A2.
Identifier: GO:0016005
Parent terms: is a phospholipase activator activity
